# chondroitin-glucuronate 5-epimerase activity

Organism: Macaca mulatta
Source: Gene Ontology annotations
Aspect: molecular function
Evidence codes: IBA biological aspect of ancestor; IEA electronic annotation

Catalysis of the reaction: chondroitin D-glucuronate = dermatan L-iduronate.

Genes annotated directly (2):
- DSE (dermatan sulfate epimerase): enables, IBA; IEA
- DSEL (dermatan sulfate epimerase like): enables, IBA

Identifier: GO:0047757
Parent terms: is a racemase and epimerase activity, acting on carbohydrates and derivatives
